Organism: Homo sapiens
Source: Human Phenotype Ontology gene annotations

Genes with this phenotype in their diseases (1):
- AIFM1 (apoptosis inducing factor mitochondria associated 1): spondyloepimetaphyseal dysplasia, Bieganski type (OMIM:300232)

Phenotype: Peg-like central prominence of distal tibial metaphyses
Identifier: HP:0006423
Parent terms: is a Abnormal tibial metaphysis morphology
